mmu-miR-5620-3p
Mus musculus, DIANA-TarBase v9

Targets supported by HITS-CLIP (137):
Elp2, Igfbp2, Anpep, Cyp2e1, Ndufb11, Usp9x, Cct5, Gorasp2, Atp13a3, Gbf1, Naa38, Cyp1a2, Rabep2, Lrp1, Usp19, Thap11, Txn1, Hspa5, Lif, Grpel1, Ephx2, Mthfd1, Wapl, Wdr26, Abca2,
Birc6, Ahr, Stk11, Adcy6, Ppip5k2, Ddx3x, Pdcd4, Chuk, Bcar3, Gtpbp1, Prdm1, Akirin2, Chdh, Sqstm1, Rps5, Ncbp3, Etfb, Ndufs1, Psen1, Eif4g1, Pzp2, Prg4, Laptm4a, Rab5if, Hsp90ab1,
Hdgfl2, Atf5, Acat1, Faah, Taf1, Nisch, Kdm5c, Tek, Amfr, Tm2d2, Foxn3, Tmem220, Polr2a, Arf3, Lrp4, Edc3, Clpx, Creld1, Vapa, Srp19, Son, Mff, Esrp2, Hoga1, Tpr,
Ppil4, Hbs1l, Csnk1d, Tbc1d31, Ankrd44, H2bc13, Rlim, Syne1, Cdk16, Ric1, Qsox1, Hadha, Larp1, Rab11a, Hacl1, Epas1, Flt4, Psma7, Erp44, Tsc22d3, Aadat, Dynll2, Irf2bp2, Tcp11l2, Hnrnpl,
Slc7a2, Rprd1b, Hes1, Srebf2, Mybl1, Msl3, Ddx5, Urod, Mup3, Sec24a, Il1rap, Vps41, Rlf, Coro1b, Coq9, Serpine1, Ormdl3, Serpind1, Armc1, Nfkbia, Sppl3, Ppp1cb, Helz, Tnpo3, Ap1b1,
Rxra, Tgfbrap1, Cux1, Slco1b2, Nup155, Exoc6, Itgb1, Apob, Hagh, Rhot1, Trmt6, Rnf6
